GO term: apoptotic process involved in luteolysis
Species: Mus musculus
Database: Gene Ontology annotations
Description: The apoptotic process that contributes to luteolysis.
Identifier: GO:0061364
Synonyms: structural luteolysis
Parent terms: is a apoptotic process involved in development; part of luteolysis
Aspect: biological process
Evidence codes: IEA electronic annotation

Genes annotated directly (2):
- Slit2 (slit guidance ligand 2): involved in, IEA
- Slit3 (slit guidance ligand 3): involved in, IEA
